Organism: Homo sapiens
Source: miEAA, miRTarBase mature

microRNAs (57):
hsa-miR-106a-5p, hsa-miR-6506-5p, hsa-miR-188-5p, hsa-miR-20b-5p, hsa-miR-502-3p, hsa-miR-6747-3p, hsa-miR-338-5p, hsa-miR-93-5p, hsa-miR-4731-5p, hsa-miR-5580-3p, hsa-miR-106b-5p, hsa-miR-619-5p, hsa-miR-122-5p, hsa-miR-373-3p, hsa-miR-142-3p, hsa-miR-150-5p, hsa-miR-372-3p, hsa-miR-302c-3p, hsa-miR-4789-3p, hsa-miR-520h, hsa-miR-520b-3p, hsa-miR-5089-5p, hsa-miR-501-3p, hsa-miR-520a-3p, hsa-miR-3911,
hsa-miR-6807-5p, hsa-miR-8485, hsa-miR-512-3p, hsa-miR-4666a-3p, hsa-miR-7847-3p, hsa-miR-4496, hsa-miR-520c-3p, hsa-miR-6127, hsa-miR-519d-3p, hsa-miR-526b-3p, hsa-miR-551b-5p, hsa-miR-520e-3p, hsa-miR-6778-3p, hsa-miR-302e, hsa-miR-302d-3p, hsa-miR-129-5p, hsa-miR-4325, hsa-miR-5589-5p, hsa-miR-4261, hsa-miR-1295b-3p, hsa-miR-520g-3p, hsa-miR-17-5p, hsa-miR-6866-3p, hsa-miR-302b-3p, hsa-miR-20a-5p,
hsa-miR-302a-3p, hsa-miR-3650, hsa-miR-186-3p, hsa-miR-520d-3p, hsa-miR-323a-5p, hsa-miR-504-3p, hsa-miR-876-3p

microRNA set: TNIP3
